# carbonyl reductase (NADPH) activity

Organism: Bos taurus
Source: Gene Ontology annotations
Aspect: molecular function
Evidence codes: IBA biological aspect of ancestor; IEA electronic annotation; ISS sequence or structural similarity

Catalysis of the reaction: a secondary alcohol + NADP+ = a ketone + H+ + NADPH.

Genes annotated directly (8):
- CBR1 (carbonyl reductase 1): enables, IEA; ISS; IBA
- CBR2 (carbonyl reductase 2): enables, IBA; IEA
- CBR3 (carbonyl reductase 3): enables, IEA
- DCXR (dicarbonyl and L-xylulose reductase): enables, IBA; IEA
- DHRS4 (dehydrogenase/reductase 4): enables, IBA; IEA; ISS
- DHRS7 (dehydrogenase/reductase 7): enables, IEA
- KCNAB1 (potassium voltage-gated channel subfamily A regulatory beta subunit 1): enables, ISS; IEA
- MGC127133 (20-beta-hydroxysteroid dehydrogenase-like): enables, IEA

Identifier: GO:0004090
Parent terms: is a alcohol dehydrogenase (NADP+) activity
